# ZNF487 (zinc finger protein 487)

Organism: Homo sapiens
Source: ChEA3 tissue library, urinary
Content: genes co-expressed with the factor in samples of this tissue

Co-expressed genes (300):
PDE6A, CFAP107, TMEM236, ZNF490, WHAMMP3, C12orf76, FAM186A, ZNF506, ZNF788P, CTD-2554C21.2, ZNF675, MLANA, HELB, C2orf92, KCNB1, INO80C, ZNF470, CA5B, PXMP4, RP11-484L7.2, C2orf81, SMIM31, TTC16, ZFP14, KLRD1,
RP11-849H4.2, ZNF774, ZNF429, LLPH, OR7D2, KIN, CCDC30, CATSPERB, WHAMMP2, CDKL5, LCN15, OR51E2, RP11-111M22.2, CTCFL, ZNF765, RP11-58E21.1, CCL28, OLA1P3, ZNF665, CCDC125, CFL1P1, SLC25A53, SERPINA10, RP11-15G8.1, SLC26A8,
MOGAT3, RP11-169L17.3, GALR1, ALG11, ZNF26, DNAJB7, CCR4, TOGARAM2, TPTE2P2, ZNF347, ZNF667, PAAF1, RPL23AP82, FAM47E, ZNF264, ZNF562, EFCAB5, GK5, BBIP1, AC063976.7, RP11-188C12.2, GFOD2, KIAA1328, ZNF141, SLC35A3,
HNRNPA1P54, RP11-307A17.2, SLC24A4, ZNF493, CNR2, PARP15, DLEU1, POU5F2, ZNF225, CSPG4P12, ZNF793, ARSG, KCNA7, ZNF571, ZNF549, LY9, ZNF345, ZKSCAN3, ZNF273, CYP1A2, USP8, ABCA9, RP5-1000K24.2, ZNF611, ZC3H8,
GPR82, ZNF674, PCDHGA8, RP1-217P22.2, TMEM182, MYH7B, DELEC1, SNTN, KIR3DX1, FAM221A, SLC25A45, KIAA2012, AP4S1, ZNF605, AVL9, LRTOMT, CFLAR, PPP5D1P, RP11-386I23.1, CHRM5, XPNPEP3, CYB5R5, CCDC90B, C8orf44, KIAA0825,
ZNF568, ZNF37BP, PCDHA4, NPFFR1, ZNF726, ZNF630, RP11-10O17.1, ZNF660, CLLU1, IKZF3, ZNF519, MTO1, HLA-L, FTO, NCMAP, CLN5, WDPCP, WTIP, GTF2IP7, MYCBPAP, SAG, ORC4, SFT2D2, LINS1, CTD-2206N4.4,
CCDC122, ODF2L, ZNF20, POC1B, RP11-99A14.1, RASGRP4, FAM241A, PRDM7, TMEM212, NWD1, FRRS1L, FAM9C, AC008132.13, ZC3H12D, SLC27A5, RP11-586D19.1, ZNF844, ADAMTSL3, CRYBB2P1, NEDD4, ZNF814, RP11-551L14.4, ZNF268, OPRD1, AGBL2,
MPV17L, RPAP2, GOLGA8R, PIGL, GSTO2, RP1-76C18.1, ESR2, RNF222, CEP126, TCF23, ASB3, KCNE4, EYS, SULT1B1, RP11-226E21.4, KCTD18, RP11-74M13.4, ACSF3, GPALPP1, SLC22A20P, AAK1, ZNF430, ZNF785, MEFV, ODCP,
C5AR2, MRNIP, CYB5R4, ACOT11, NIBAN3, ZNF555, SVOP, ABCC9, ZNF835, SPATA6L, PPIP5K2, A1BG, ZNF843, DCDC1, ZBTB8B, TEX9, FFAR1, SLC4A8, ARL17B, SRGAP1, CYSLTR1, FRK, CCDC127, ZNF321P, LASP1NB,
ZNF891, GYG2P1, NOPCHAP1, CASP16P, KPNA5, OPHN1, ZNF548, LYRM7, HERC4, RP11-455G16.1, CDC20B, PCDHA9, RAD51D, CEP43, SV2C, ZNF546, SCAI, APOBEC3G, DMAC2L, ITK, ARL11, UGGT2, L2HGDH, SSTR2, ERVW-1,
EFCAB11, C4orf36, ZNF426, RILPL2, LCLAT1, APOL4, DNAL1, CEP41, RP11-454F8.2, CYP3A5, LRCH3, COA1, IGFL4, POU5F1B, C3orf62, FAM74A4, TPH1, LRRC57, DTWD1, RDH16, CHST6, TCAF2, RP11-308D16.2, ZNF557, GVQW1,
CROCCP3, TMEM138, ZNF701, ZNF19, SSBP2, SLIRP-OT1, NPIPB4, SCN3B, AKR1B15, SLC11A1, FBXO24, SOD2, DUSP18, NUBPL, WDR93, NXNL2, PRLHR, UTS2B, PEAK1, QTMAN, ZNF570, XKR4, TRABD2A, FADS6, TPM3P9
